platelet-type bleeding disorder 11
Xenopus tropicalis, Alliance of Genome Resources disease annotations

A blood platelet disease characterized by autosomal recessive inheritance of mild to moderate bleeding and defective platelet activation and aggregation in response to collagen that has material basis in compound heterozygous mutation in the GP6 gene on chromosome 19q13.

Identifier: DOID:0111057
Synonyms: BDPLT11; GLYCOPROTEIN VI DEFICIENCY; GP6-related condition; GP VI deficiency
Parent terms: is a autosomal recessive disease; is a blood platelet disease; is a Inherited Blood Coagulation Disease; is a Hemorrhage
Evidence codes: IEA electronic annotation

Associated genes (1):
- xilr1 (Ig-like receptor 1): implicated via orthology, IEA based on GP6 (Hsa)
